# TG(18:4(6Z,9Z,12Z,15Z)/20:1(11Z)/18:4(6Z,9Z,12Z,15Z))

Organism: Homo sapiens
Source: Harmonizome dataset HMDB Metabolites of Enzymes
Set type: metabolite
Association: protein-metabolite associations by manual literature curation
Measurement: association by literature curation

Genes (34):
- APOA1 (apolipoprotein A1)
- APOA4 (apolipoprotein A4)
- APOA5 (apolipoprotein A5)
- APOB (apolipoprotein B)
- APOC3 (apolipoprotein C3)
- APOE (apolipoprotein E)
- CD36 (CD36 molecule (CD36 blood group))
- CEL (carboxyl ester lipase)
- CES1 (carboxylesterase 1)
- CETP (cholesteryl ester transfer protein)
- CPT1A (carnitine palmitoyltransferase 1A)
- CPT1B (carnitine palmitoyltransferase 1B)
- CPT2 (carnitine palmitoyltransferase 2)
- DGAT1 (diacylglycerol O-acyltransferase 1)
- DGAT2 (diacylglycerol O-acyltransferase 2)
- LIPA (lipase A, lysosomal acid type)
- LIPC (lipase C, hepatic type)
- LIPE (lipase E, hormone sensitive type)
- LIPF (lipase F, gastric type)
- LIPG (lipase G, endothelial type)
- LPL (lipoprotein lipase)
- MGLL (monoglyceride lipase)
- MOGAT1 (monoacylglycerol O-acyltransferase 1)
- MOGAT2 (monoacylglycerol O-acyltransferase 2)
- MOGAT3 (monoacylglycerol O-acyltransferase 3)
- MTTP (microsomal triglyceride transfer protein)
- P4HB (prolyl 4-hydroxylase subunit beta)
- PLB1 (phospholipase B1)
- PNLIP (pancreatic lipase)
- PNLIPRP1 (pancreatic lipase related protein 1)
- PNLIPRP2 (pancreatic lipase related protein 2 (gene/pseudogene))
- PNPLA3 (patatin like domain 3, 1-acylglycerol-3-phosphate O-acyltransferase)
- PNPLA4 (patatin like domain 4, phospholipase and triacylglycerol lipase)
- SLC27A1 (solute carrier family 27 member 1)

Link: http://www.hmdb.ca/metabolites/HMDB55423
